# Lung V2 (HLCA)-ann Finest level-EC Venous Systemic

Organism: Homo sapiens
Source: Enrichr library Azimuth 2023
Set type: marker genes of a cell type
Resource: https://azimuth.hubmapconsortium.org/

Genes (9):
- RAMP2 (receptor activity modifying protein 2)
- ACKR1 (atypical chemokine receptor 1 (Duffy blood group))
- SPARCL1 (SPARC like 1)
- CLEC14A (C-type lectin domain containing 14A)
- IGFBP7 (insulin like growth factor binding protein 7)
- GNG11 (G protein subunit gamma 11)
- A2M (alpha-2-macroglobulin)
- PLVAP (plasmalemma vesicle associated protein)
- MGP (matrix Gla protein)
